protein localization to cilium (GO:0061512)
Caenorhabditis elegans, WormEnrichr library GO Biological Process 2018

Set type: genes annotated to a Gene Ontology biological process

Genes (25):
odr-4 mksr-2 dpy-23 hgrs-1 nphp-2 daf-25 odr-8 arl-6 ift-139 tub-2 mksr-1 tax-6 mks-2 bbs-1 ccep-290 mks-5 tub-1 ift-20 tmem-107 mks-6 nphp-4 grdn-1 stam-1 ifta-1 daf-10
